cellular response to leptomycin B (GO:0072750)
Mus musculus, miEAA, GO Annotations indirect mature

microRNAs (1):
mmu-miR-206-3p
